non-collagenous component of basement membrane
Homo sapiens, Gene Ontology annotations

The non-collagenous compartment of the solid phase in basement membrane ECM, including glycoproteins like laminins or nidogens.

Identifier: GO:0140144
Parent terms: is a external encapsulating structure; part of solid phase of basement membrane
Child terms with annotated genes: laminin network (13)
Aspect: cellular component
Evidence codes: HDA high-throughput direct assay; IDA direct assay; IEA electronic annotation; ISS sequence or structural similarity; TAS traceable author statement

Genes annotated directly (38):
- COLQ (collagen like tail subunit of asymmetric acetylcholinesterase): located in, TAS PMID:22159717
- CRELD1 (CRELD disulfide isomerase 1): located in, IDA PMID:33773996; IEA
- EFEMP2 (EGF-like fibulin extracellular matrix protein 2): located in, IDA PMID:25885889; IEA
- EGFLAM (EGF like, fibronectin type III and laminin G domains): located in, TAS PMID:36399478; IEA
- FBLN1 (fibulin 1): located in, IDA PMID:17927980; IDA PMID:28928811; ISS; IEA
- FBLN2 (fibulin 2): located in, IDA PMID:8702639; IEA
- FBN1 (fibrillin 1): located in, IDA PMID:11886530; IDA PMID:15657057; IEA
- FBN2 (fibrillin 2): located in, IDA PMID:12429739; IDA PMID:15277214; IDA PMID:24899048; IDA PMID:25406291; 1 more
- FBN3 (fibrillin 3): located in, IDA PMID:20970500; IDA PMID:25406291; IEA
- FN1 (fibronectin 1): located in, TAS PMID:36399478
- FRAS1 (Fraser extracellular matrix complex subunit 1): located in, IDA PMID:32333816; IEA
- HMCN1 (hemicentin 1): located in, TAS PMID:36399478; IEA
- HMCN2 (hemicentin 2): located in, TAS PMID:36399478; IEA
- LAMB4 (laminin subunit beta 4): located in, IDA PMID:22159717
- MATN2 (matrilin 2): located in, TAS PMID:23962539; IEA
- NELL1 (neural EGFL like 1): located in, IDA PMID:24335144; IEA
- NID1 (nidogen 1): located in, TAS PMID:22159717
- NID2 (nidogen 2): located in, TAS PMID:22159717
- NPNT (nephronectin): located in, TAS PMID:22159717
- NTN1 (netrin 1): located in, TAS PMID:22159717
- NTN3 (netrin 3): located in, TAS PMID:22159717
- NTN4 (netrin 4): located in, TAS PMID:22159717
- NTN5 (netrin 5): located in, TAS PMID:22159717
- NTNG1 (netrin G1): located in, TAS PMID:22159717
- NTNG2 (netrin G2): located in, TAS PMID:22159717
- PAPLN (papilin, proteoglycan like sulfated glycoprotein): located in, TAS PMID:22159717
- POSTN (periostin): located in, IDA PMID:21490918; IDA PMID:22918213; TAS PMID:36399478; IEA
- PXDN (peroxidasin): located in, IDA PMID:32485152
- PXDNL (peroxidasin like): located in, IDA PMID:24253521
- SMOC1 (SPARC related modular calcium binding 1): located in, ISS
- SMOC2 (SPARC related modular calcium binding 2): located in, ISS
- SPARC (secreted protein acidic and cysteine rich): located in, IDA PMID:16972886; IDA PMID:17927980; IDA PMID:22222271; IDA PMID:22382594; 1 more
- TINAG (tubulointerstitial nephritis antigen): located in, IDA PMID:9643646
- TNC (tenascin C): located in, IDA PMID:12036947; IDA PMID:17927980; IDA PMID:17962449; IDA PMID:22382594; 1 more
- USH2A (usherin): located in, HDA PMID:22159717
- VTN (vitronectin): located in, IDA PMID:17927980; HDA PMID:24436468; IDA PMID:8322453; IEA
- VWA1 (von Willebrand factor A domain containing 1): located in, ISS; IEA
- VWA2 (von Willebrand factor A domain containing 2): located in, ISS

Genes annotated directly: located in, IEA (44):
- AEBP1 (AE binding protein 1)
- BMPER (BMP binding endothelial regulator)
- CILP (cartilage intermediate layer protein)
- CILP2 (cartilage intermediate layer protein 2)
- COCH (cochlin)
- CRIM1 (cysteine rich transmembrane BMP regulator 1)
- ECM1 (extracellular matrix protein 1)
- EDIL3 (EGF like and discoidin domains 3)
- EFEMP1 (EGF-like fibulin extracellular matrix protein 1)
- FBLN5 (fibulin 5)
- FBLN7 (fibulin 7)
- FGL2 (fibrinogen like 2)
- GAS6 (growth arrest specific 6)
- IGFBP1 (insulin like growth factor binding protein 1)
- IGFBP2 (insulin like growth factor binding protein 2)
- IGFBP3 (insulin like growth factor binding protein 3)
- IGFBP4 (insulin like growth factor binding protein 4)
- IGFBP5 (insulin like growth factor binding protein 5)
- IGFBP6 (insulin like growth factor binding protein 6)
- IGFBP7 (insulin like growth factor binding protein 7)
- IGFBPL1 (insulin like growth factor binding protein like 1)
- LGI1 (leucine rich glioma inactivated 1)
- LGI2 (leucine rich repeat LGI family member 2)
- LGI3 (leucine rich repeat LGI family member 3)
- LGI4 (leucine rich repeat LGI family member 4)
- LTBP1 (latent transforming growth factor beta binding protein 1)
- LTBP2 (latent transforming growth factor beta binding protein 2)
- LTBP3 (latent transforming growth factor beta binding protein 3)
- LTBP4 (latent transforming growth factor beta binding protein 4)
- MATN3 (matrilin 3)
- MATN4 (matrilin 4)
- MMRN1 (multimerin 1)
- MMRN2 (multimerin 2)
- OIT3 (oncoprotein induced transcript 3)
- PCOLCE (procollagen C-endopeptidase enhancer)
- PCOLCE2 (procollagen C-endopeptidase enhancer 2)
- RSPO1 (R-spondin 1)
- RSPO2 (R-spondin 2)
- RSPO3 (R-spondin 3)
- RSPO4 (R-spondin 4)
- SLIT2 (slit guidance ligand 2)
- SLIT3 (slit guidance ligand 3)
- TGFBI (transforming growth factor beta induced)
- THSD4 (thrombospondin type 1 domain containing 4)

Further genes annotated to more specific terms (11):
- LAMA1 (laminin subunit alpha 1)
- LAMA2 (laminin subunit alpha 2)
- LAMA3 (laminin subunit alpha 3)
- LAMA4 (laminin subunit alpha 4)
- LAMA5 (laminin subunit alpha 5)
- LAMB1 (laminin subunit beta 1)
- LAMB2 (laminin subunit beta 2)
- LAMB3 (laminin subunit beta 3)
- LAMC1 (laminin subunit gamma 1)
- LAMC2 (laminin subunit gamma 2)
- LAMC3 (laminin subunit gamma 3)
